# INPP5E

Organism: Homo sapiens
Source: miEAA, NPInter mature

microRNAs (10):
hsa-miR-1302, hsa-miR-182-3p, hsa-miR-3202, hsa-miR-330-3p, hsa-miR-425-5p, hsa-miR-4298, hsa-miR-514b-3p, hsa-miR-644a, hsa-miR-887-3p, hsa-miR-92a-2-5p
